# PMC5144662 F6

Organism: Homo sapiens
Source: Enrichr library PFOCR Pathways 2023
Set type: genes read from a pathway figure of a published paper
Resource: https://pfocr.wikipathways.org/

Genes (37):
PDCD1, PAK4, IL4, IL2, LCK, ICOS, LAT2, NFKB2, FYN, PTPN6, HRAS, CTLA4, CBL, GRB2, IL10, PAK1, FOS, NFATC2, RHOA, CD3D, IL5, NFATC1, CDK4, GRAP2, CD4,
LAT, CD3G, CSF2, JUN, CD3E, MAP3K14, IKBKG, ZAP70, PAK2, IKBKB, CD28, PTPRC

Study: PMC5144662
